Organism: Homo sapiens
Source: Enrichr library Rare Diseases AutoRIF Gene Lists
Set type: genes associated with a disease
Resource: https://amp.pharm.mssm.edu/geneshot/

Genes (345):
ABR, CALM2, DDT, BAX, ACTR2, MEIS1, CYP2A6, FLT1, TGFB1, TGFB3, MOK, FGF2, REN, OTX2, NES, ARC, CCDC3, OAT, ADAR, NR2E3, ABO, OPTN, ZMPSTE24, CYP1B1, MFAP2,
FGFR2, LRAT, NTF4, AQP4, GAPDH, ADAMTSL1, KCNJ13, GNAQ, AFP, IFIH1, SST, SLC4A4, SLC4A11, RDH12, MARCO, CRX, AIPL1, HERC2, RD3, RNASEH2B, MMP8, ROR2, CRYBA2, PPL, ACADVL,
LAMB2, CYP3A4, PTGS2, CRYBB2, PAH, SLIT2, COL1A2, COMT, DCT, SAMHD1, EFS, TNF, FEV, MYOC, DGKQ, B4GALT7, PITX3, TMEM114, CYP1A1, RNASEH2A, TBK1, STAU1, FLNA, CEP290, APOE,
OTX1, CRYAB, KIF21A, AXL, POMGNT1, SALL4, SBF2, CHAT, CXCR4, PARL, TP63, CYP19A1, KCNV2, CYP4V2, MERTK, C3, GRHL2, CLDN5, AACS, DBP, WFS1, ADM, ANGPT2, GPR161, TECTA,
POLE, POU1F1, FRY, RCN1, RPGRIP1, CYP1A2, COL5A1, CPT2, MAK, NUCLEOLIN, COL1A1, PSD, DTHD1, PRL, GPATCH3, MAF, DAO, HLA-B, FAU, COL4A1, SMS, BMP2, CYP3A5, PAX6, XYLT1,
RP1, CPM, LTBP2, PKHD1, DYRK1A, TRIO, TLE5, DLX5, MAPK1, MALL, HSF4, DCDC1, TEK, PRKN, CHN1, LTBP1, COIL, AGA, EP300, AHR, HBD, MMP19, TDRD7, TAC1, CRYAA,
TULP1, PTGDS, AMT, FOXC1, CD59, GLIS1, CYP4B1, LMNA, FOXQ1, FOXD3, RPGR, ITCH, ADO, RHO, TUB, PGC, VEGFA, SRI, SMO, COL5A2, VIT, WT1, ATF6, PDE6G, RIGI,
MLPH, NF1, CD1A, LPA, MLN, CYP2E1, BLM, TIE1, RB1, MAFA, ERCC8, MARS1, COL8A2, CIC, NPS, GUCY2D, EGF, LAMP1, NFATC1, HP, OCRL, SOD2, ABCA4, RNASEH2C, SRD5A2,
CAD, BOLL, BFSP1, ANG, AQP2, GLIS3, GLIS2, IMPDH1, LTA, ELP4, ECD, CYP2J2, NMNAT1, SOS1, TAFAZZIN, SPTBN1, FOXF1, PRPH, HOXA1, FBN1, RORA, BCR, NOS3, LOXL1, GLI1,
CYP2C19, EPHA2, TMEM98, TTPA, POLG, PTPN11, PIGA, PRDM5, POSTN, CUX1, ATOH1, HPR, TREX1, WDR36, PGD, HBP1, GLB1, VIM, PXDN, PITX1, CGA, RLF, VHL, TRPV4, IK,
ERG, BCOR, PDE6B, DPT, NPHS1, IQCB1, ZNF469, EYS, SNAP29, FOXE3, TGFBI, MCC, CHRDL1, INPP5B, B3GAT3, MFN1, APC, SUFU, ACD, LUM, AIDA, MFN2, XBP1, LAT, CYP17A1,
CYP2D6, G6PD, SRD5A3, SRF, RS1, RET, TYR, GJA8, GJA1, CRB1, TUBB3, PRB2, PYCR1, PITX2, NDP, BCO2, PALM, RPE65, CCS, BMP4, ADAMTS10, GALT, SH3PXD2B, POLI, CFP,
KIT, ADRB2, OPA1, TRPM3, RPE, MIP, TANK, CPAMD8, CREBBP, OSCAR, TYRP1, LMX1B, SPATA7, POLL, IGF1R, ANGPT1, F2, PTGS1, OVOL2, ASL, SOX2, LCA5, VIP, SRBD1, KERA,
POMC, TTR, MITF, B3GALT6, TP53, PVR, LHCGR, BAD, ENPEP, INS, FGF10, LRP5, FGFR3, PTER, KL, TRIM44, COL18A1, IL4, ELOVL6, KLF4

Gene set: Glaucoma congenital
